microRNA set: peptidyl-tyrosine phosphorylation (GO:0018108)
Species: Rattus norvegicus
Database: miEAA, GO Annotations indirect mature

microRNAs (11):
rno-miR-150-5p, rno-miR-187-3p, rno-miR-193b-3p, rno-miR-203a-3p, rno-miR-214-3p, rno-miR-29a-3p, rno-miR-29b-3p, rno-miR-34a-3p, rno-miR-34a-5p, rno-miR-542-3p, rno-miR-93-5p
